Fabry disease
Xenopus tropicalis, Alliance of Genome Resources disease annotations

A sphingolipidosis that is characterized by the buildup of globotriaosylceramide in the body's cells and has material basis in X-linked inherited mutations in the GLA gene, encoding alpha-galactosidase A, on chromosome Xq22.

Identifier: DOID:14499
Synonyms: alpha galactosidase A deficiency; alpha galactosidase A deficiency disease; alpha galactosidase deficiency; Anderson-Fabry disease; angiokeratoma corporis diffusum; angiokeratoma diffuse
Parent terms: is a X-linked monogenic disease; is a brain small vessel disease; is a sphingolipidosis
Evidence codes: IEA electronic annotation

Associated genes (5):
- agt (angiotensinogen): implicated via orthology, IEA based on AGT (Hsa)
- ace (angiotensin I converting enzyme): implicated via orthology, IEA based on ACE (Hsa)
- gla (galactosidase alpha): implicated via orthology, IEA based on GLA (Hsa), Gla (Mmu), Gla (Rno), gana-1 (Cel)
- naga (N-acetylgalactosaminidase, alpha-): implicated via orthology, IEA based on gana-1 (Cel)
- vdr (vitamin D receptor): implicated via orthology, IEA based on VDR (Hsa)
